# Scml4

Organism: Mus musculus
Source: miEAA, miRTarBase mature

microRNAs (8):
- mmu-miR-1960
- mmu-miR-148b-3p
- mmu-miR-148a-3p
- mmu-miR-3066-5p
- mmu-miR-152-3p
- mmu-miR-1933-3p
- mmu-miR-434-3p
- mmu-miR-453
